L-serine-phosphatidylethanolamine phosphatidyltransferase activity
Rattus norvegicus, Gene Ontology annotations

Catalysis of the reaction: L-1-phosphatidylethanolamine + L-serine = L-1-phosphatidylserine + ethanolamine.

Identifier: GO:0106245
Parent terms: is a phosphotransferase activity, for other substituted phosphate groups
Aspect: molecular function
Evidence codes: IEA electronic annotation; ISO sequence orthology; ISS sequence or structural similarity

Genes annotated directly (2):
- Ptdss2 (phosphatidylserine synthase 2): enables, IEA; ISS; ISO
- Ptdss1 (phosphatidylserine synthase 1): enables, IEA; ISS; ISO
